# Lipoid Nephrosis

Organism: Homo sapiens
Source: Harmonizome dataset DisGeNET Gene-Disease Associations
Set type: disease
Association: gene-disease associations curated from genetic association studies
Measurement: genetic association by data aggregation from genome-wide association and other genetic association studies

Genes (47):
PDCD1 CD80 DDN MTDH CCL2 MMP14 VEGFA KRT20 CDKN1A IL1A LGALS1 IL18 CXCL8 ALB NRP2 ANXA1 IL4R LGI1 ANGPTL4 VCAM1 RARA INF2 ACTN4 HMBS MMP9
KL TLR4 TRPC6 IL4 IL13 MLYCD KLF15 FLT1 IL1B NPHS2 MUC1 RAC1 MS4A1 IL17A S100A4 DYSF PER2 HYOU1 SLC5A2 HPX NPHS1 SMAD7

Link: https://www.disgenet.org/browser/0/1/0/C0027721
